Kinase: STK4 (serine/threonine kinase 4)
Species: Homo sapiens
Database: KEA3, PIPs library
Content: binding partners predicted by PIPs

Interacting proteins (32):
CDK1 STAM IFNAR1 FYN KHDRBS1 RP2 KCNJ3 CRKL APBA3 AQP1 LRWD1 RIN1 VAV1 PSEN1 RPS3 SOCS4 H4C1 LIMK1 BCR STK3 EIF2B5 PABPN1 CLUH PFKFB2 CCND1
CTRL ZYX DSP DHX16 LATS1 ZBTB7A RAPGEF6
